Set: MP_ABNORMAL_PRIMITIVE_UROGENITAL_SINUS_MORPHOLOGY
Species: Mus musculus
Database: MSigDB 2026.2.Mm, Mammalian Phenotype Ontology
Description: any structural anomaly of the ventral part of the cloaca remaining after septation of the rectum, which further develops into part of the bladder, part of the prostatic part of the male urethra and the urethra and vestibule in females
Exact source: MP:0010116

Members (5):
- Trp63 (transformation related protein 63)
- Fgf10 (fibroblast growth factor 10)
- Dact1 (dishevelled-binding antagonist of beta-catenin 1)
- Nog (noggin)
- Cyp26a1 (cytochrome P450, family 26, subfamily a, polypeptide 1)
